tfdp3
Homo sapiens, Harmonizome dataset GeneRIF Biological Term Annotations

transcription factor Dp family, member 3. This gene encodes a member of the DP family of transcription factors. These factors heterodimerize with E2F proteins to enhance their DNA-binding activity and promote transcription from E2F target genes. This protein functions as a negative regulator and inhibits the DNA binding and transcriptional activities of E2F factors.[provided by RefSeq, May 2010] (NCBI Entrez Gene Database, 51270)

Set type: biological term
Association: gene-biological term associations from literature-supported statements describing functions of genes
Measurement: association by literature curation

Genes (3):
- E2F1 (E2F transcription factor 1)
- MAP1LC3B (microtubule associated protein 1 light chain 3 beta)
- TFDP3 (transcription factor Dp family member 3)
